DNA-binding transcription factor activity, RNA polymerase II-specific
Candida tropicalis MYA-3404, Gene Ontology annotations

A DNA-binding transcription factor activity that modulates the transcription of specific gene sets transcribed by RNA polymerase II.

Identifier: GO:0000981
Synonyms: RNA polymerase II transcription factor activity, sequence-specific DNA binding; RNA polymerase II transcription factor activity, sequence-specific transcription regulatory region DNA binding; sequence-specific DNA binding RNA polymerase II transcription factor activity
Parent terms: is a DNA-binding transcription factor activity
Child terms with annotated genes: DNA-binding transcription repressor activity, RNA polymerase II-specific (2); DNA-binding transcription activator activity, RNA polymerase II-specific (7)
Aspect: molecular function
Evidence codes: IEA electronic annotation

Genes annotated directly: enables, IEA (87):
ZCF19, ZCF22, TEA1, ZCF27, ARG83, CTF1, CTRG_01279, ARG81, ZCF8, CTRG_00538, TAC1, RGT1, LYS14, ZCF16, GAL4, UME7, ECM22, UGA33, ZCF20, ARO80, SUC1, SUT1, ZCF39, PHO4, SEF2,
UME6, ZCF21, CTRG_02866, FCR1, CTRG_03961, CTRG_02152, CZF1, CTRG_03210, ZCF4, CTRG_05934, ZCF23, CTRG_02369, ZCF10, WAR1, ZCF24, LYS142, PPR1, CTRG_02872, ZCF31, SKN7, ZCF25, ZNC1, ZCF32, FGR27, PUT3,
AHR1, UGA3, CTA4, CTRG_04130, ZCF1, SEF1, HAL9, CTRG_01992, ZCF14, DAL81, SFP1, UGA32, ZCF13, LYS144, UPC2, ZCF29, ZCF17, CTRG_02271, ZCF9, ZCF30, CTRG_02712, ZCF38, ZCF5, LEU3, CTA7,
MRR2, LYS143, STB5, CTRG_04782, ZCF3, ASG1, ZCF26, CTRG_04538, MRR1, WOR2, CWT1, ZCF15

Further genes annotated to more specific terms (5):
RPN4, NGS1, CTRG_03606, CRZ1, GRF10
